Relations of Homo sapiens KLF6 in MSigDB transcription factor motif sets, through Pathway Commons

KLF6 has its expression controlled by FOXA1; IRF1; SOX9; SRF.